Disease: Hyperphosphatemic Familial Tumoral Calcinosis 3
Species: Rattus norvegicus
Database: Rat Genome Database disease ontology annotations
Description: A rare autosomal recessive metabolic disorder characterized by the progressive deposition of basic calcium phosphate crystals in periarticular spaces, soft tissues, and sometimes bone. The biochemical hallmark of tumoral calcinosis is hyperphosphatemia caused by increased renal absorption of phosphate.
Identifier: DOID:9005366
Synonyms: HFTC3; KL-related condition
Parent terms: is a hyperphosphatemic familial tumoral calcinosis
Evidence codes: ISO sequence orthology

Genes annotated directly (1):
- Kl (Klotho): ISO from OMIM; ISO from ClinVar PMID:17710231
